Cell type: Monocytes, Liver
Species: Mus musculus
Database: singleCellBase
Subtypes: Pat.monocytes
Papers: Immunomodulatory activity of lenvatinib contributes to antitumor activity in the Hepa1-6 hepatocellular carcinoma model | Osteopontin Expression Identifies a Subset of Recruited Macrophages Distinct from Kupffer Cells in the Fatty Liver | Adaptable haemodynamic Endothelial cellss for organogenesis and tumorigenesis
Tissue: Liver

Markers, PMID 30447042 (2):
- Itgam (integrin alpha M)
- Csf1r (colony stimulating factor 1 receptor)

Markers, PMID 32888418 (4):
- Sirpa (signal-regulatory protein alpha)
- Zeb2 (zinc finger E-box binding homeobox 2)
- Csf1r (colony stimulating factor 1 receptor)
- Spn (sialophorin)

Markers, PMID 32346042 (1):
- Ly6c2 (lymphocyte antigen 6 family memberC2)

Markers, PMID 32888418 (4):
- Zeb2 (zinc finger E-box binding homeobox 2)
- Csf1r (colony stimulating factor 1 receptor)
- Fcgr1 (Fc receptor, IgG, high affinity I)
- Ly6c2 (lymphocyte antigen 6 family memberC2)
